Organism: Homo sapiens
Source: HGNC gene groups

Arginine (11):
CARM1 METTL23 NDUFAF7 PRMT1 PRMT2 PRMT3 PRMT5 PRMT6 PRMT7 PRMT8 PRMT9

Histidine (5):
- CARNMT1 (carnosine N-methyltransferase 1)
- DPH5 (diphthamide biosynthesis 5)
- METTL18 (methyltransferase 18, RPL3 N3(tau)-histidine)
- METTL9 (methyltransferase 9, His-X-His N1(pi)-histidine)
- SETD3 (SET domain containing 3, actin N3(tau)-histidine methyltransferase)

Glutamine (2):
- HEMK1 (HemK methyltransferase 1, mitochondrial release factors N(5)-glutamine)
- HEMK2 (HemK methyltransferase 2, ETF1 glutamine and histone H4 lysine)

N- and C-terminal (5):
- ICMT (isoprenylcysteine carboxyl methyltransferase)
- LCMT1 (leucine carboxyl methyltransferase 1)
- METTL13 (methyltransferase 13, eEF1A N-terminus and K55)
- NTMT1 (N-terminal Xaa-Pro-Lys N-methyltransferase 1)
- NTMT2 (N-terminal Xaa-Pro-Lys N-methyltransferase 2)

Isoaspartate (3):
- PCMT1 (protein-L-isoaspartate (D-aspartate) O-methyltransferase)
- PCMTD1 (protein-L-isoaspartate (D-aspartate) O-methyltransferase domain containing 1)
- PCMTD2 (protein-L-isoaspartate (D-aspartate) O-methyltransferase domain containing 2)

Lysine (69):
ANTKMT, ASH1L, ATPSCKMT, CAMKMT, CSKMT, DOT1L, EEF1AKMT1, EEF1AKMT2, EEF1AKMT3, EEF1AKMT4, EEF2KMT, EHMT1, EHMT2, ETFBKMT, EZH1, EZH2, KMT2A, KMT2B, KMT2C, KMT2D, KMT2E, KMT5A, KMT5B, KMT5C, MECOM,
METTL13, METTL21A, METTL21C, METTL22, NSD1, NSD2, NSD3, PRDM1, PRDM10, PRDM11, PRDM12, PRDM13, PRDM14, PRDM15, PRDM16, PRDM2, PRDM4, PRDM5, PRDM6, PRDM7, PRDM8, PRDM9, SETD1A, SETD1B, SETD2,
SETD4, SETD5, SETD6, SETD7, SETD9, SETDB1, SETDB2, SETMAR, SMYD1, SMYD2, SMYD3, SMYD4, SMYD5, SUV39H1, SUV39H2, VCPKMT, ZFPM1, ZFPM2, ZNF408

Gene group: Protein methyltransferases
Identifier: HGNC group 3370
Parent terms: subgroup of Methyltransferase families grouped by substrate
Child terms with annotated genes: Arginine methyltransferases (PRMT) (11); Histidine methyltransferases (5); Glutamine methyltransferases (2); N- and C-terminal methyltransferases (5); Isoaspartate methyltransferases (3); Lysine methyltransferases (69)
